# uterine epithelium development (GO:0035847)

Organism: Mus musculus
Source: miEAA, GO Annotations indirect mature

microRNAs (9):
mmu-miR-3064-5p, mmu-miR-124-3p, mmu-miR-30e-5p, mmu-miR-1896, mmu-miR-129-2-3p, mmu-miR-124-5p, mmu-miR-129-1-3p, mmu-miR-149-5p, mmu-miR-3085-3p
